CRYGC (Homo sapiens): relations recorded in curated interaction databases

CRYGC interacts with CRYAA (IntAct/BioGRID/HPRD) [PMID 11700327, 12601044]; CRYAB (IntAct/BioGRID/HPRD) [PMID 11700327, 12601044]; CRYBB2 (IntAct/BioGRID/HPRD) [PMID 11700327, 12601044]; CRYGB (IntAct/BioGRID) [PMID 26186194, 28514442, 33961781]; CRYGD (BioGRID) [PMID 12601044]; DISC1 (IntAct/BioGRID) [PMID 29961565]; GEMIN8P4 (BioGRID) [PMID 33961781]; HSPB1 (BioGRID/HPRD) [PMID 11700327, 12601044]; HSPB2 (BioGRID) [PMID 12601044]; MIP (BioGRID) [PMID 18004741]; TRIM7 (IntAct/BioGRID) [PMID 32296183].